Transcription factor: DLX5 (distal-less homeobox 5)
Species: Homo sapiens
Database: ChEA3 tissue library, colon
Content: genes co-expressed with the factor in samples of this tissue

Co-expressed genes (300):
NXF2, NXF2B, SCGB1D2, LHX1, CALML3, OBP2B, H2BC14, KRT6A, TENT5D, SP9, AC012512.1, CPSF4L, AC023347.2, RP11-627D16.2, CPLX2, H3C11, CA8, RP11-432M8.21, OBP2A, NKD1, DLGAP1, H1-9P, H2AC16, AC119403.1, LHFPL1,
RP11-432M8.19, H4C14, RP1-81D8.4, KREMEN1, H3C12, PRDM13, RP11-315O8.1, INHBB, NME1P1, SERF1AP1, FZD1, RAP2A, HORMAD1, HES6, CHRNB2, HTR2C, DACT1, CILK1, DNAH9, CYCSP6, RP5-1059H15.1, H2AC14, FOXI1, FGF19, ATP6V0A4,
PCDHA3, ADAMTS18, H4C13, AC074290.1, H1-5, SPANXC, HMGN1P16, CNTN1, BEX5, ASPSCR1, GABRA3, H2BC10, RPL7AP28, H3C13, AQP4, RP11-293G6__B.8, MORC1, FGF20, H2AC15, POU3F2, PCDHB3, MYCN, H1-3, H2BC21, IBSP,
ACP4, SCG2, GPR155, SOX14, TYRP1, OXGR1, H2BC26, SNRPGP1, RP11-51L5.3, H3C15, H3C14, ID4, KCNH8, TOP2A, ALK, CXorf51B, CBY2, SOX2, H2AC20, CNTNAP5, GMCL1P2, H2AC21, SH3BP4, C1GALT1C1L, LPA,
IGFL1, NUF2, HDGFP1, NUP155, MTND5P40, PERP, CARS1P2, HJURP, MEPE, MYL6BP1, PCDHGB1, DEFA11P, H2BC8, GSX1, H2AC18, GRM8, WIF1, SLC2A12, RASL11B, HMX3, CCT5, PTHLH, NKX2-1, MTUS2, H2BC18,
RP11-672A2.7, TARS1, LYZL2, GNG4, ERMN, CTA-444M12.3, RPS3AP23, TMPRSS5, COPS8, DMRTA2, C5orf46, VWA2, BARD1, MALT1, CST9LP2, MTMR12, RPL39P6, SRPK2, RP11-51E20.1, TRIP13, IQCH, CEP72, MASTL, DHFRP1, SEBOX,
H2AC8, SPAG5, OPRD1, PPP2R2C, KRT75, ESRRG, H4C4, RP11-70K10.2, RP11-471M2.4, H2AC4, H2BC1, GJB1, UCK2, AC016717.1, CADPS2, HDLBP, SPDL1, SP5, RPS3AP3, BMS1P10, SLC18A1, DSG1, SH3GL2, CTB-1144G6.5, POGK,
H4C10P, KCNJ9, FSTL5, MYT1, WDR72, DHFR, KCNQ5, SYT4, RP3-344J20.1, CNTN5, RP11-676B18.2, RP11-381E24.4, H2AC17, AC020550.7, CANX, XRCC5, ADAMTS20, FMO6P, SLC16A12, CDK6, HAX1, H4C11, GPR37, MSL3B, H2BC13,
ADRB1, TNFRSF19, AC074338.5, KATNIP, PTMA, RPL6P5, H2BC6, PRB3, ZIC1, MSH6, TRAV41, ALCAM, KIF19, HS3ST5, DNMT3B, NEB, RP11-324E6.4, DSC3, WNT10A, MYO10, CNOT9, GMPR, FAM204A, TDRD5, DARS2,
SP4, ISM2, MGAT5, CIT, FZD10, OFCC1, H4C1, CDK1, LENEP, FOXQ1, HMGN1P12, DEFA8P, SKP2, LIN7A, PLA2G12AP2, SCG3, KANK4, BNIP3P6, AMOT, TSPAN5, SKA2, H2BC17, CTD-2104P17.1, ASB9, RPL37A,
RHOBTB3, USP37, DCLRE1A, RAB39A, FIRRM, NAA30, ARSJ, DTYMK, MCM10, JKAMPP1, RASSF6, CHRNG, RPIAP1, SLC35D3, FOXA2, C5orf22, CCDC43, H3C4, SGPL1, HBS1L, MAP3K4, UTP20, LIG3, NAB1, H2BC9,
TRAM1L1, KIF20A, HSDL1, RAD1, CCSER1, TMEM198, H3C10, MEST, MRPS14, BEST3, SET, CCT3, RP11-758M4.3, DDX52, CACNA1E, PTTG1, CCNA2, LTAP1, MKRN3, ICE1, ECEL1P3, H2AC1, RPE, CSRP2, RP1-149A16.16
